Organism: Homo sapiens
Source: Harmonizome dataset DrugBank Drug Targets
Set type: drug
Association: protein-drug associations by manual literature curation
Measurement: association by literature curation

Genes (17):
KCNMA1, BCHE, KCNN4, KCNN3, KCNMB4, MAOB, HTR3A, GRIN3A, SLC6A3, MAOA, KCNN2, KCNMB2, KCNMB3, KCNN1, SCN10A, KCNMB1, CHRNA2

Gene set: Procaine
A benzoate ester, formally the result of esterification of 4-aminobenzoic acid with 2-diethylaminoethanol but formed experimentally by reaction of ethyl 4-aminobenzoate with 2-diethylaminoethanol. (Chemical Entities of Biological Interest Ontology, CHEBI_8430)
Link: http://www.drugbank.ca/drugs/DB00721
